Organism: Mus musculus
Source: TransmiR v3, ChIP-seq

Level 1: binding at a predicted promoter (240):
mmu-mir-6406 mmu-mir-12187 mmu-mir-692-2 mmu-mir-6344 mmu-mir-5120 mmu-mir-96 mmu-mir-12181 mmu-mir-7023 mmu-mir-7022 mmu-mir-484 mmu-mir-12186 mmu-mir-21c mmu-mir-203b mmu-mir-1963 mmu-mir-142b mmu-mir-3102 mmu-mir-592 mmu-mir-1191b mmu-mir-7085 mmu-mir-7233 mmu-mir-6969 mmu-mir-200c mmu-mir-758 mmu-mir-6409 mmu-mir-378c
mmu-mir-6236 mmu-mir-8103 mmu-mir-5136 mmu-mir-3962 mmu-mir-1901 mmu-mir-467h mmu-mir-12185 mmu-mir-7220 mmu-mir-12196 mmu-mir-695 mmu-mir-196a-1 mmu-mir-34c mmu-mir-6369 mmu-mir-7045 mmu-mir-12192 mmu-mir-7688 mmu-mir-219a-1 mmu-mir-6995 mmu-mir-144 mmu-mir-7211 mmu-mir-12206 mmu-mir-1956 mmu-mir-654 mmu-mir-7681 mmu-mir-3089
mmu-mir-146b mmu-mir-497a mmu-mir-6935 mmu-mir-3100 mmu-mir-195a mmu-mir-466j mmu-mir-183 mmu-mir-328 mmu-mir-8115 mmu-mir-7214 mmu-mir-1945 mmu-mir-1903 mmu-mir-1970c mmu-mir-6939 mmu-mir-12182 mmu-mir-192 mmu-mir-135b mmu-mir-1231 mmu-mir-3065 mmu-let-7c-1 mmu-mir-6906 mmu-mir-8117 mmu-mir-7229 mmu-mir-6926 mmu-mir-329
mmu-mir-6244 mmu-mir-6981 mmu-mir-376c mmu-mir-6974 mmu-mir-34b mmu-mir-1946b mmu-mir-718 mmu-mir-3960 mmu-mir-126a mmu-mir-3967 mmu-mir-449c mmu-mir-376a mmu-mir-7040 mmu-mir-124-3 mmu-mir-182 mmu-mir-8113 mmu-mir-9718 mmu-mir-670 mmu-mir-7044 mmu-mir-26a-1 mmu-mir-300 mmu-mir-6982 mmu-mir-5126 mmu-mir-411 mmu-mir-338
mmu-mir-129-2 mmu-mir-5627 mmu-mir-762 mmu-mir-682 mmu-mir-3965 mmu-mir-8111 mmu-mir-12203 mmu-mir-1907 mmu-mir-5110 mmu-mir-7671 mmu-mir-344i mmu-mir-34a mmu-mir-6546 mmu-mir-7684 mmu-mir-1970b mmu-mir-12188 mmu-mir-688 mmu-mir-12194 mmu-mir-125b-2 mmu-mir-1905 mmu-mir-9-2 mmu-mir-5620 mmu-mir-12191 mmu-mir-1271 mmu-mir-6953
mmu-mir-6980 mmu-mir-330 mmu-mir-9b-2 mmu-mir-6362 mmu-mir-3059 mmu-mir-185 mmu-mir-141 mmu-mir-7004 mmu-mir-211 mmu-mir-5135 mmu-mir-488 mmu-mir-8105 mmu-mir-8091 mmu-mir-138-1 mmu-mir-130c mmu-mir-1983 mmu-mir-9768 mmu-mir-12195 mmu-mir-9-3 mmu-mir-673 mmu-mir-3547 mmu-mir-667 mmu-mir-6239 mmu-mir-6347 mmu-mir-5112
mmu-mir-7213 mmu-mir-6397 mmu-mir-128-2 mmu-mir-1900 mmu-mir-335 mmu-mir-138-2 mmu-mir-6924 mmu-mir-3473c mmu-mir-12202 mmu-mir-5119 mmu-mir-804 mmu-mir-598 mmu-mir-6376 mmu-mir-7240 mmu-mir-8096 mmu-mir-5615-1 mmu-mir-3083 mmu-mir-7226 mmu-mir-132 mmu-mir-6973b mmu-mir-12205 mmu-mir-7012 mmu-mir-6405 mmu-mir-497b mmu-mir-5615-2
mmu-mir-681 mmu-mir-204 mmu-mir-7047 mmu-mir-212 mmu-mir-12197 mmu-mir-8120 mmu-mir-99a mmu-mir-3108 mmu-mir-3057 mmu-mir-3086 mmu-mir-451a mmu-mir-6944 mmu-mir-6366 mmu-mir-449b mmu-mir-3073b mmu-mir-1941 mmu-mir-5104b mmu-mir-3105 mmu-mir-499 mmu-mir-124-2 mmu-mir-376b mmu-mir-323 mmu-mir-187 mmu-mir-3083b mmu-mir-483
mmu-mir-12180 mmu-mir-6338 mmu-mir-1197 mmu-mir-7025 mmu-mir-6956 mmu-mir-12193 mmu-mir-6356 mmu-mir-379 mmu-mir-6352 mmu-mir-1932 mmu-mir-299a mmu-mir-1199 mmu-mir-194-2 mmu-mir-3968 mmu-mir-380 mmu-mir-342 mmu-mir-2861 mmu-mir-713 mmu-mir-802 mmu-mir-455 mmu-mir-3079 mmu-mir-101c mmu-mir-449a mmu-mir-5098 mmu-mir-8109
mmu-mir-6346 mmu-mir-292b mmu-mir-7657 mmu-mir-3104 mmu-mir-7055 mmu-mir-290b mmu-mir-7656 mmu-mir-184 mmu-mir-1953 mmu-mir-6941 mmu-mir-7683 mmu-mir-6927 mmu-mir-12201 mmu-mir-299b mmu-mir-12184

Level 2: binding at a promoter supported by high-throughput data (604):
mmu-mir-6398 mmu-mir-6931 mmu-mir-7661 mmu-mir-3109 mmu-mir-19b-2 mmu-mir-7066 mmu-mir-500 mmu-mir-6960 mmu-mir-467d mmu-mir-692-1 mmu-mir-5619 mmu-mir-6964 mmu-mir-705 mmu-mir-466b-8 mmu-mir-3103 mmu-mir-155 mmu-mir-6769b mmu-mir-6921 mmu-mir-32 mmu-mir-302a mmu-mir-93 mmu-mir-3098 mmu-mir-7578 mmu-mir-669a-6 mmu-mir-466b-1
mmu-mir-8114 mmu-mir-7646 mmu-mir-7048 mmu-mir-700 mmu-mir-297a-4 mmu-mir-290a mmu-mir-6951 mmu-mir-664 mmu-mir-5100 mmu-let-7f-1 mmu-mir-546 mmu-mir-30c-2 mmu-mir-6345 mmu-mir-6946 mmu-mir-1949 mmu-mir-5622 mmu-mir-669m-1 mmu-mir-669a-12 mmu-mir-7006 mmu-mir-7082 mmu-mir-6384 mmu-mir-6988 mmu-mir-467a-8 mmu-mir-6913 mmu-mir-7074
mmu-mir-3084-1 mmu-mir-5710 mmu-mir-5625 mmu-mir-7238 mmu-mir-3077 mmu-mir-6986 mmu-mir-694 mmu-mir-6418 mmu-mir-7678 mmu-mir-744 mmu-mir-669d-2 mmu-mir-3618 mmu-mir-7669 mmu-mir-374b mmu-mir-7009 mmu-mir-6967-1 mmu-mir-1892 mmu-mir-877 mmu-mir-7653 mmu-mir-466e mmu-let-7g mmu-mir-7016 mmu-mir-6538 mmu-mir-466b-4 mmu-mir-6968
mmu-mir-7212 mmu-mir-7116 mmu-mir-6371 mmu-mir-6930 mmu-mir-18a mmu-mir-331 mmu-mir-5121 mmu-mir-6541 mmu-mir-16-2 mmu-mir-23b mmu-mir-9769 mmu-mir-31 mmu-mir-7059 mmu-mir-367 mmu-mir-6925 mmu-mir-6993 mmu-mir-1962 mmu-mir-693 mmu-mir-301a mmu-mir-6967-2 mmu-mir-3620 mmu-mir-15a mmu-mir-6916 mmu-mir-344f mmu-mir-671
mmu-mir-148b mmu-mir-1927 mmu-mir-421 mmu-mir-6952 mmu-mir-7087 mmu-mir-5616 mmu-mir-467a-4 mmu-mir-7019 mmu-mir-92b mmu-mir-6909 mmu-mir-1982 mmu-mir-3473d mmu-mir-149 mmu-mir-363 mmu-mir-6971 mmu-mir-7039 mmu-mir-5123 mmu-mir-6936 mmu-mir-3088 mmu-mir-7225 mmu-mir-7655 mmu-mir-181b-2 mmu-mir-574 mmu-mir-466f-2 mmu-mir-3082
mmu-mir-7024 mmu-mir-669c mmu-mir-501 mmu-mir-1190 mmu-mir-6918 mmu-mir-1893 mmu-mir-148a mmu-mir-30e mmu-mir-669a-2 mmu-mir-6359 mmu-mir-3572 mmu-mir-27a mmu-mir-30c-1 mmu-mir-7057 mmu-mir-466d mmu-mir-378a mmu-let-7c-2 mmu-mir-466a mmu-mir-5134 mmu-mir-214 mmu-mir-7021 mmu-mir-6374 mmu-mir-320 mmu-mir-7018 mmu-mir-6990
mmu-mir-7075 mmu-mir-291a mmu-mir-1191a mmu-mir-7052 mmu-mir-7005 mmu-mir-1966 mmu-mir-3101 mmu-mir-101a mmu-mir-7676-2 mmu-mir-186 mmu-mir-7053 mmu-mir-6905 mmu-mir-7654 mmu-mir-103-2 mmu-mir-690 mmu-mir-761 mmu-mir-6387 mmu-mir-3062 mmu-mir-20b mmu-mir-7068 mmu-mir-6896 mmu-mir-698 mmu-mir-99b mmu-mir-140 mmu-mir-3535
mmu-mir-18b mmu-mir-153 mmu-mir-7119 mmu-mir-351 mmu-mir-7668 mmu-mir-181d mmu-mir-30a mmu-mir-25 mmu-mir-466b-3 mmu-mir-5621 mmu-mir-6402 mmu-mir-1934 mmu-mir-6933 mmu-mir-1943 mmu-mir-466l mmu-mir-5116 mmu-mir-6922 mmu-mir-702 mmu-mir-3061 mmu-mir-15b mmu-mir-3473f mmu-mir-92a-1 mmu-mir-669a-7 mmu-mir-5129 mmu-mir-760
mmu-mir-7651 mmu-mir-130a mmu-mir-711 mmu-mir-30d mmu-mir-466b-6 mmu-mir-5617 mmu-mir-6963 mmu-mir-466o mmu-mir-339 mmu-mir-181c mmu-mir-7064 mmu-mir-1291 mmu-mir-8092 mmu-mir-1198 mmu-mir-7674 mmu-mir-22 mmu-mir-28c mmu-mir-7041 mmu-mir-7648 mmu-mir-872 mmu-mir-6394 mmu-mir-6908 mmu-mir-7069 mmu-mir-669d mmu-mir-7054
mmu-mir-704 mmu-mir-3095 mmu-mir-3081 mmu-mir-7051 mmu-mir-6997 mmu-mir-1957a mmu-mir-7091 mmu-mir-6516 mmu-mir-5101 mmu-mir-7088 mmu-mir-1951 mmu-mir-7083 mmu-mir-669a-8 mmu-mir-6335 mmu-mir-717 mmu-mir-686 mmu-mir-7037 mmu-mir-3094 mmu-mir-5130 mmu-mir-7115 mmu-mir-3474 mmu-mir-1933 mmu-mir-7687 mmu-mir-7237 mmu-mir-199a-2
mmu-mir-669a-3 mmu-mir-193a mmu-mir-145a mmu-let-7d mmu-mir-322 mmu-mir-8097 mmu-mir-8112 mmu-mir-199a-1 mmu-mir-5113 mmu-mir-8106 mmu-mir-8118 mmu-mir-7029 mmu-mir-19a mmu-mir-6970 mmu-mir-3084-2 mmu-mir-98 mmu-mir-706 mmu-mir-3473g mmu-mir-466b-7 mmu-mir-466f-3 mmu-mir-7036b mmu-mir-1b mmu-mir-467a-2 mmu-mir-7224 mmu-mir-139
mmu-mir-669e mmu-mir-7682 mmu-mir-5131 mmu-mir-7231 mmu-mir-92a-2 mmu-mir-1896 mmu-mir-5133 mmu-mir-17 mmu-mir-763 mmu-mir-6976 mmu-mir-7038 mmu-mir-467a-1 mmu-mir-6899 mmu-mir-5618 mmu-mir-3066 mmu-mir-7001 mmu-mir-8104 mmu-mir-294 mmu-mir-28a mmu-mir-7675 mmu-mir-7031 mmu-mir-5122 mmu-mir-295 mmu-mir-450a-2 mmu-mir-669l
mmu-mir-1967 mmu-mir-1930 mmu-mir-7071 mmu-mir-6407 mmu-mir-6403 mmu-mir-6957 mmu-mir-19b-1 mmu-mir-467e mmu-mir-1981 mmu-mir-7647 mmu-mir-669a-11 mmu-mir-669k mmu-mir-1964 mmu-mir-669a-9 mmu-mir-450a-1 mmu-mir-1947 mmu-mir-7073 mmu-mir-3473e mmu-mir-8094 mmu-mir-719 mmu-mir-542 mmu-mir-7046 mmu-mir-466m mmu-mir-5124a mmu-mir-7670
mmu-mir-7672 mmu-mir-324 mmu-mir-691 mmu-mir-466q mmu-mir-362 mmu-mir-7036a mmu-mir-3092 mmu-mir-669p-2 mmu-mir-7089 mmu-mir-8101 mmu-mir-6972 mmu-mir-6928 mmu-mir-467a-5 mmu-mir-6975 mmu-mir-8093 mmu-mir-7030 mmu-mir-297c mmu-mir-676 mmu-mir-152 mmu-mir-6947 mmu-mir-8102 mmu-mir-5114 mmu-mir-1950 mmu-mir-669a-4 mmu-mir-8100
mmu-mir-7227 mmu-mir-669f mmu-mir-8108 mmu-mir-6978 mmu-mir-375 mmu-mir-7011 mmu-mir-503 mmu-mir-6241 mmu-mir-7067 mmu-mir-7664 mmu-mir-466g mmu-mir-7058 mmu-mir-350 mmu-mir-6897 mmu-mir-106a mmu-mir-302d mmu-mir-7243 mmu-mir-6399 mmu-mir-6955 mmu-mir-6937 mmu-mir-6996 mmu-mir-6391 mmu-mir-6943 mmu-mir-6539 mmu-mir-466c-3
mmu-mir-708 mmu-mir-219b mmu-mir-6392 mmu-mir-26a-2 mmu-mir-7078 mmu-mir-340 mmu-mir-697 mmu-mir-5624 mmu-mir-3068 mmu-mir-466b-2 mmu-mir-1955 mmu-mir-7660 mmu-mir-130b mmu-mir-106b mmu-mir-7002 mmu-mir-652 mmu-mir-3569 mmu-mir-467a-3 mmu-mir-466h mmu-mir-7235 mmu-mir-1929 mmu-mir-669b mmu-mir-302c mmu-mir-6911 mmu-mir-1306
mmu-mir-7060 mmu-mir-20a mmu-mir-7092 mmu-mir-7667 mmu-mir-6900 mmu-mir-137 mmu-mir-103-1 mmu-mir-1942 mmu-mir-5125 mmu-mir-146a mmu-mir-5107 mmu-mir-7658 mmu-mir-669j mmu-mir-6999 mmu-mir-6987 mmu-mir-1958 mmu-mir-6959 mmu-mir-7017 mmu-mir-1898 mmu-mir-107 mmu-mir-6991 mmu-mir-1960 mmu-mir-425 mmu-mir-6400 mmu-mir-302b
mmu-mir-669a-1 mmu-let-7a-1 mmu-mir-23a mmu-mir-466b-5 mmu-mir-467a-7 mmu-mir-7077 mmu-mir-6942 mmu-mir-491 mmu-mir-5128 mmu-mir-7026 mmu-mir-293 mmu-mir-301b mmu-mir-467a-9 mmu-mir-3091 mmu-mir-7673 mmu-mir-24-2 mmu-mir-1249 mmu-mir-6984 mmu-mir-7090 mmu-mir-101b mmu-mir-3060 mmu-mir-7035 mmu-mir-7219 mmu-mir-188 mmu-mir-345
mmu-mir-7081 mmu-mir-467b mmu-mir-3064 mmu-mir-7015 mmu-mir-7677 mmu-mir-24-1 mmu-mir-6912 mmu-mir-7236 mmu-mir-7008 mmu-mir-7063 mmu-mir-6958 mmu-mir-6985 mmu-mir-27b mmu-mir-6954 mmu-mir-3075 mmu-mir-672 mmu-mir-7065 mmu-mir-3063 mmu-mir-669a-10 mmu-mir-7117 mmu-mir-423 mmu-mir-466n mmu-mir-669a-5 mmu-mir-29b-2 mmu-mir-8095
mmu-mir-7666 mmu-mir-7049 mmu-mir-7033 mmu-mir-7003 mmu-mir-5132 mmu-mir-721 mmu-mir-3087 mmu-mir-6966 mmu-mir-6902 mmu-let-7i mmu-mir-669m-2 mmu-mir-3097 mmu-mir-467a-6 mmu-mir-466c-2 mmu-mir-669o mmu-mir-467c mmu-mir-6977 mmu-mir-6948 mmu-mir-181b-1 mmu-mir-6998 mmu-mir-151 mmu-mir-3971 mmu-mir-7034 mmu-mir-7663 mmu-mir-343
mmu-mir-207 mmu-mir-7032 mmu-mir-33 mmu-mir-7020 mmu-mir-1894 mmu-mir-6915 mmu-mir-8107 mmu-mir-6938 mmu-mir-466c-1 mmu-mir-181a-1 mmu-mir-29c mmu-mir-1948 mmu-mir-450b mmu-mir-297b mmu-mir-701 mmu-mir-467a-10 mmu-mir-6898 mmu-let-7e mmu-mir-532 mmu-mir-3067 mmu-mir-8098 mmu-mir-7061 mmu-mir-1902 mmu-mir-1192 mmu-mir-1839
mmu-mir-6992 mmu-mir-3113 mmu-mir-1938 mmu-mir-6994 mmu-mir-6919 mmu-mir-3076 mmu-mir-7652 mmu-mir-7659 mmu-mir-6945 mmu-mir-219c mmu-mir-6979 mmu-mir-6962 mmu-mir-6907 mmu-mir-7050 mmu-mir-128-1 mmu-mir-6903 mmu-mir-7665 mmu-mir-1843a mmu-mir-669p-1 mmu-mir-3073a mmu-mir-6914 mmu-mir-5106 mmu-mir-191 mmu-mir-326 mmu-mir-6965
mmu-mir-181a-2 mmu-mir-143 mmu-mir-7013 mmu-mir-7650 mmu-mir-6932 mmu-mir-687 mmu-mir-7662 mmu-mir-297a-2 mmu-mir-6904 mmu-mir-7000 mmu-mir-709 mmu-mir-5709 mmu-mir-707 mmu-mir-7028 mmu-mir-2139 mmu-mir-297a-3 mmu-mir-669g mmu-mir-466p mmu-mir-7070 mmu-mir-669i mmu-mir-5046 mmu-mir-21a mmu-mir-7084 mmu-mir-125a mmu-mir-669h
mmu-let-7f-2 mmu-mir-7079 mmu-mir-3069 mmu-mir-16-1 mmu-let-7b mmu-mir-210 mmu-mir-879 mmu-mir-677 mmu-mir-7027 mmu-mir-5623 mmu-mir-1843b mmu-mir-466f-1 mmu-mir-6934 mmu-mir-1936 mmu-mir-3112 mmu-mir-7042 mmu-mir-291b mmu-mir-6929 mmu-mir-26b mmu-mir-678 mmu-mir-3058 mmu-mir-6920 mmu-mir-292a mmu-mir-203 mmu-mir-7a-1
mmu-mir-7118 mmu-mir-1931 mmu-mir-6910 mmu-mir-6940

Transcription factor: Myc (Myc proto-oncogene, bHLH transcription factor)
